Organism: Homo sapiens
Source: DisGeNET, all sources
Class: Disease or Syndrome

Score 0.3 or more (1):
EDAR

Score 0.1 to 0.3 (2):
- EDA (ectodysplasin A)
- EDARADD (EDAR associated via death domain)

Score below 0.1, mostly text-mined (15):
WNT10A, TNF, TRAF6, GJB6, CD38, EGF, GJA1, GJB2, LYZ, MAP3K7, NR2C2, HSP90B2P, GCA, SLC17A5, MIRLET7B

Disease: ECTODERMAL DYSPLASIA 10A, HYPOHIDROTIC/HAIR/NAIL TYPE, AUTOSOMAL DOMINANT
UMLS: C3888065
